Relations of Homo sapiens ARFGEF1 in MSigDB transcription factor motif sets, through Pathway Commons

ARFGEF1 has its expression controlled by E4F1; ESR1; FOXF2; FOXJ1; FOXN1; FOXO1; FOXO4; FOXQ1; GFI1; HNF1A; LEF1; MAZ; MEIS1; MYOD1; NKX2-1; PAX3; PAX5; REPIN1; SOX5; SOX9; SP1; SPI1; STAT5A; TFCP2; YY1.